Organism: Homo sapiens
Source: Harmonizome dataset TargetScan Predicted Conserved microRNA Targets
Set type: microRNA
Association: target gene-microRNA associations predicted using conserved miRNA seed sequences
Measurement: association by computational motif search

Genes (1132):
TAF7L, RREB1, APPL2, COCH, USP30, SGCG, DR1, SLC43A2, OPRPN, DTNA, TDRD7, SUSD3, ZNF710, PRKAB2, RWDD4, E2F7, MED27, SWT1, SNX25, CDC37L1, SLC1A5, TBCE, KLHL10, DMRT2, DMRT3,
DFFB, TRIM23, PIAS2, TMSB15B, TCF12, AP3S1, LVRN, MPP1, NRXN3, MBTPS2, PDLIM3, SLMAP, RAB9A, ZCCHC2, KDELR3, KLF15, CYYR1, WBP1L, GCA, BAZ1A, AHCYL2, RAPGEF5, ATP10A, MTFR1, PABPC4L,
PRDM1, CSE1L, APLN, AFM, DIPK2A, SERP1, MBNL2, IFT20, MBD2, KIT, RHOBTB1, CCNG2, CXCL12, PRR16, PTN, SLC35A1, SMCP, KHDC4, SHROOM2, GJC1, CEP128, NCOA2, SLC4A7, CFAP61, HLTF,
PDCD6, ABHD6, INPP5A, EFR3A, NCK1, ARHGEF18, E2F6, PRADC1, KDM4A, TLCD4, SLC35A4, TBC1D1, HNRNPDL, GPCPD1, MAP3K14, YBX1, ARHGAP42, VAX1, UNC79, ABHD5, SEZ6L2, NRG2, ALDH1A2, RAVER2, KCNMB2,
GPR137B, DCDC2, MITF, SLC6A8, ZMYM5, HEY2, NIPBL, DYDC1, TFAP2C, PTPN2, PTPN5, LUZP2, MYO1D, MCOLN3, HMGN3, HYCC2, NXT2, NKAPD1, LURAP1L, CISD1, PIP5KL1, ARID4B, SLC12A2, ATP2B2, OSGEP,
SLC25A5, MTF1, AHCYL1, CHST9, IFT56, YBX3, CTSF, PRKD3, STK38L, CEACAM19, CACFD1, ZC3H3, LCP2, NEUROD1, TCF3, VKORC1, RNASE6, PRKAA1, URB2, GLIS2, HERPUD2, COL19A1, XRN1, L3MBTL4, ELOVL2,
GPX7, SPATS2, RCOR2, FNDC5, TMX1, DGKG, HIC1, GORASP2, STK3, SLC30A4, MARCHF7, STK40, ZNF326, SCRT2, RBM41, ZBTB21, BEND6, NUCKS1, SPATA16, BCL2L13, TSLIG3A, SERPINA3, EDIL3, AP1S3, MLC1,
TSNAX, RSKR, NF1, SLC46A3, SIK1, ABCC9, STAC, HAPLN2, SASH3, CEP85L, C6orf47, PDCL, MAPKAPK2, BAIAP2L1, NTAQ1, EFHC2, NEUROD4, NABP1, EHBP1L1, VARS1, QKI, CEP63, AJUBA, FMNL2, ST3GAL3,
SMC6, SH3BP5, CD2AP, LMBR1L, WIF1, HLA-DQA1, HK3, ANKRD33B, TSN, PGM2, GPD2, TRAF3, EIF2S3, TMEM218, FAM221B, RGS7BP, FBXL7, NECAB3, CYB5R4, CLDN22, C21orf91, ZNF449, CNEP1R1, TMEM135, RPGRIP1L,
PAQR3, ST18, NSG1, MRGBP, NRG3, SUZ12, NAB2, ISM2, ACSL6, SEMA4D, SYT1, ZBTB7B, NT5DC2, AHR, SULF1, TARDBP, ELMOD2, STK38, ATP11B, TMEM229B, CHORDC1, SNRK, SIPA1L2, CSNK1G3, HTR2C,
MSANTD2, RNF138, GNAT1, CA7, PPP4R3A, OSBPL3, CUL4A, PLEKHA5, CAPN2, RGS6, MXRA7, TNXB, ZMYND11, AIDA, GXYLT1, RASIP1, CTRC, MIMS2, FHIP2B, BDP1, DDX3X, RAB35, NCOA3, PHF20, IMPACT,
AGO1, ZNF217, GRIP1, VASH2, MSI1, RNF6, ESRRA, ZDHHC5, PHTF2, SLC17A6, RIC8B, DVL2, UBE3C, TFAP2A, KANK4, KDM5B, MYO1C, GRIN2A, NOVA1, LRRC10B, BNIP2, SLC6A9, CALCOCO1, DEXI, EPHA7,
CD83, FAM117B, BLOC1S5, CHD9, ATP1B1, LRRTM4, BTAF1, HMGCLL1, PRRT4, TMEM170B, USP36, MAML1, ZFPM2, CTBP1, IGFBP5, JMY, CILK1, FNBP1L, JDP2, ATPAF1, KIAA1671, ESRRG, ZMAT4, SRC, RNF152,
OXR1, BAZ2A, RANBP2, FURIN, GBP3, ARHGAP44, EPHA5, ZC3H6, BRD1, DRC12, SPTLC1, SLC19A2, NEFH, TWIST1, LBX1, GIGYF1, MAX, FAM78A, NUBPL, LZTS3, ELOVL1, KCNA2, DENND1B, UBE2G1, BAG4,
TMEM87B, MSRB3, HYPK, CACNB2, EMSY, CADPS, MBD6, CNTN3, KDM1A, CXADR, WNT7A, CTTNBP2NL, TGFA, ZNF619, EML6, SS18, SLC5A7, RELL1, PTGFRN, NINL, DUSP4, ELFN2, HERC3, BCOR, VPS37A,
TENT4A, LRP12, SATB2, NREP, TADA2B, MAPK10, NEUROD2, SGTB, ATG14, RPL28, NPC1, CHST10, KDM7A, CUX1, TMPO, GPAT3, FAM81A, PFKFB4, ZFP36L2, CD69, SLC16A6, HLF, HDX, VMA21, ZNF385D,
ANO4, NOTCH1, HEG1, MED1, TNFAIP1, USP28, POLR2C, ING2, RANBP9, NFASC, FKBP1A, ERG, MS4A2, SHISA9, SSR1, NAA25, ADAM23, CLEC16A, SYNDIG1, SLC39A13, FBXW7, CCZ1B, CABLES2, MIER3, CCZ1,
UBXN4, SLC12A5, ABHD13, PTPN14, MGRN1, ABI3BP, TJP1, IRS2, NBEA, TNRC6B, TRPS1, RBBP6, SGK1, SDR39U1, FAT3, THNSL1, FBXO32, NCKAP5, RYR2, PRDM16, LONRF3, CTTNBP2, GPR158, MTDH, GOLGA3,
RNF150, PLEKHO2, GLS, STX17, INSL5, FOXP4, DSP, TMED6, FOXP2, PIP4P2, MGAT5B, TOR1B, FRMD6, TRMT6, CDC42BPA, TBC1D12, GLRX3, BICRAL, ZFYVE16, WSB1, PCDH9, ADO, CACNA1G, SH3PXD2B, NSF,
PDE1B, C2CD2, ANO8, NFYC, TP63, SPTY2D1, PHF3, TMEM50B, FLVCR2, FNIP1, FGF11, PIK3R3, NECAP1, MEGF9, HOXC4, ADGRB3, C2orf68, CSTF2T, DENND11, FOXN3, MARK3, FBN2, RAP2C, PPARGC1A, DTX2,
DESI1, FRY, TMED5, CDCA7L, CDH8, FGF9, EZH2, LEMD2, UBE2H, CDC42, AIFM2, CELF2, GREB1, RGMB, DUSP8, MAP3K20, LAPTM4B, GRK6, AGO4, FSTL1, HOXD10, BACH1, PPP1R9A, ZBTB18, ARHGAP5,
HIP1R, CRKL, PDE7A, ACVR1, MKRN2, EN2, RNF4, PLK2, MED14, PDZD2, MYBPC3, TRPC3, AKT2, RSBN1, RAB8A, KAT2B, MAFK, PLA2G15, KRT72, SMURF1, CACNA1D, SLX4, SNX27, DLGAP1, ADCY2,
ARB2A, SCN1A, DENND1A, ZNF654, VPS36, MAP3K1, SETD7, IBTK, ARMC1, SZRD1, ANKRD28, NCLN, STYX, FAM76B, CAMK2A, RORA, COL5A1, FXYD6, RASSF8, RFTN1, SFXN5, IMPA2, ST13, METTL9, RBM27,
EGR2, STK11, SYN2, RNF39, EPC2, TPBGL, SRSF6, KLF11, GUCY1A2, C2CD4C, UBE2Z, GABRA1, CNN2, GLCE, ATP11A, RNF10, SYNJ1, RRAGD, RAB11B, MTSS1, DOK6, SRPK2, DUSP5, MARK1, TPCN1,
PAXBP1, PPCS, PAFAH1B2, RCC1, GPRC5A, GIT2, LEMD3, EIF4G2, CSMD3, CACNA1H, PRKAB1, LRCH1, CALN1, SBNO1, SLC6A1, RPL15, SSBP3, SEMA3B, RMND5A, TOX3, TAF15, FAM20C, GNA13, ZNHIT6, RNF141,
EPHB3, B3GALT2, USF2, ADRB1, ACTN2, WWP2, CDH12, TMEM132B, TCF4, KMT2A, MEF2A, SLC12A6, NFIX, PRKAR2B, GULP1, BMP7, AP1G1, DHX40, CBFA2T2, SPHK2, CPSF6, PNKD, KAT5, B3GALNT2, ANKRD12,
TEF, UGP2, TRIM36, IDH1, SLC6A6, SHC3, TRMT9B, GRAMD2B, BCL11B, SNAP91, ST6GAL2, SNAPC1, SV2A, ANXA7, CCT6A, PLEKHB2, YTHDC1, DIP2C, GRAMD4, OSER1, BCAP31, FBXL17, CHD1, TBX15, BCL11A,
FKBP4, RCAN2, AZIN1, HCRT, MBOAT2, ZNF385B, MAST4, BACH2, DIRAS1, PEX3, PLCB1, LRRC20, NKAIN1, PARD3, KLF4, ANGPTL2, XPO4, EPS8, EFNA3, DPYD, VWA5B2, NETO1, GPR180, ZNF512, MAN2A1,
TRMT2B, MIA3, PDGFRA, PAIP1, ATOX1, CNOT6L, TMEM125, DCP1A, ASPH, DUSP10, CPNE8, RYR3, DCP2, RICTOR, SLC6A15, ABHD17A, ITPRID2, SEC31B, EFEMP2, EMCN, ANKRD44, KCNJ3, FAM167A, CUL3, SRPRA,
SRGAP3, ITGA5, ZBTB7A, LRRN3, DCLK2, PXN, PKN2, ZBTB47, ERBIN, SLC45A3, TOP1, LIMCH1, PTGES2, ZNF385A, PAQR7, USP38, NATD1, NEFL, SGO1, DSTYK, SEPTIN3, ZNF280C, SORL1, USP45, SELENOT,
CSDC2, NLGN4X, CERK, KISS1, H3-3B, PDE10A, DIRAS2, ACVR1C, GAN, ANKRD13A, PDS5A, BEND3, CEND1, BCORL1, FHL3, JPH2, CCNY, NKPD1, GRM5, FLJ22184, ITGA9, KLF2, SYN3, PIP4K2C, PTBP1,
AXIN1, ETFB, TSC22D2, PARP8, C1QTNF3, ASPNAT, JADE2, LRRC4, SPTBN4, CCDC167, MAP3K2, STRN, HAND1, RAD52, RETREG3, MYO1B, LATS2, KLF12, DUS2, ADAM15, EFCAB14, NLGN4Y, SCN1B, FGB, ICMT,
SNN, DBN1, PPP1R7, UBE2W, NDST1, MTMR4, PHLDB2, PDCD6IP, ABTB1, NHERF2, GRM2, AHNAK2, ANKRD52, FRS2, PPP6R2, CTDSPL, NBEAL2, MYO1F, PRTG, SIK2, ZBTB4, PLEKHG3, PTP4A3, RBMS3, GRIA4,
MAPK1IP1L, SAR1B, ENHO, GTPBP10, GALNT1, CDK19, CACNA1I, TUT1, TEX44, ARF6, PPP1CB, JADE1, TSTD3P, ADCY9, NRP1, RBM24, ASH1L, BLTP3A, INTS2, MAP2K4, SLC44A1, REXO1, DMXL1, PCMTD1, SHISAL1,
SESTD1, ZBTB34, PALM2AKAP2, PKDCC, BPIFA2, HCN2, DNAL1, OSBP2, SGPL1, FAM222B, DNAJB12, MXD1, CHGA, ARK2N, INAFM1, RIC1, SSX2IP, FAM135B, AGGF1, SLC24A3, SETD1B, RRM2B, LGI3, CSMD1, ARHGEF7,
TSSK6, CCDC47, CDC42EP2, COPS2, MAP3K13, LDLRAD4, CLASP2, IQSEC1, RCN3, RAC1, WWC1, ZBTB38, SMC1A, RELL2, HOXC8, TBX3, ZNF76, TTC28, ZNF516, CNST, COL24A1, KLHL17, NCOA1, DENND4B, B4GALT5,
QSER1, SPTLC2, EML3, DNAJC4, PPP2R5C, GPATCH8, PGP, GPR88, CLDN11, RALBP1, TRIM3, TEAD1, DCLK1, CPD, GRIA1, RBM12, ZZEF1, RNF180, LIFR, ZMYM2, SPRY3, NFIB, CADPS2, PHACTR4, KIF3B,
TMC7, SPOCK2, RAB11A, SOCS6, OXSR1, MEGF11, SKI, DNAJB5, GREM2, CHD7, HAS3, MARCHF9, ZEB2, GPR85, HCFC2, KCND2, PPP1R14B, DCAF8, SECISBP2L, GSK3B, UBTD2, PCGF5, PRKAG2, SCRT1, IDE,
PDE4A, CPEB3, CDH20, ZDHHC21, ZNF148, HNRNPU, OTUD7B, NSUN4, FZD3, ATOH8, KLHL28, DCBLD2, KCND1, GM2A, LHFPL2, DNAJB1, LBH, EFNA2, SCN2A, ERBB4, FOXK1, DAG1, XRRA1, AURKA, IKZF4,
YTHDF3, PPP1R16B, YIPF6, MOB4, MTUS2, ENTPD7, HSPE1-MOB4, GFPT1, C11orf87, TRIM33, PANX2, CDK6, OPCML, SLC22A23, RASGRF1, SFMBT2, NAA15, PLXNB2, CFL2, EPHA8, SHOX, PPP5C, MASP1, CHM, MAP4K2,
PHLPP2, SERINC5, KCNH1, PLXNA2, PTPRD, SMARCA5, ZNF770, MINAR1, NFYB, ULK2, FUT9, PPARGC1B, MGLL, STX1B, NECTIN1, AQP2, LMTK2, SLC8A1, IKZF1, REPIN1, SOX11, HTT, USP46, ATG7, CALM3,
SYNCRIP, ZC3H12C, UBE2K, CACNA1C, OSBPL8, GABBR2, MLXIP, BBX, MCTS1, SCAF11, PMEPA1, MOSMO, ZDHHC1, DESI2, NACC2, SHANK2, PITPNA, ATXN1L, TAFA5, TMEM184A, STRBP, TTC9, ABCG4, FGD4, ELAVL3,
SUB1, TMEM33, SLC6A17, STXBP5L, TSPAN33, NUDCD3, ARHGAP31, MAF, TBL1XR1, UBN2, GK5, PHIP, NFIA, ZDHHC3, LRATD1, STK35, ZBTB44, CADM2, RIMS3, PURB, EFNB2, LUZP1, TAB3, ZNF652, RIMKLB,
HIPK2, FBXO33, NRXN1, TRAM2, RNF157, STAC2, KLHL3, SBK1, SP1, PDE4D, BCL2L11, HNRNPA3, NFATC1, KCNC1, TULP4, CAMKK2, SIPA1L3, BSN, TMF1, PITPNM2, ALPK3, GPAM, AGPAT3, PLXNA3, GAREM1,
THRB, OSTM1, TECPR2, SERBP1, GDAP2, LEPROT, ABHD2, CTDSP2, SOX6, C1GALT1, ADCY1, RIMKLA, SLC35E2B, LRP6, BRWD3, SLC24A2, CREB5, SPTB, RAPH1, NR3C1, UBE2G2, SLC35E2A, DAB2IP, SPATA13, KCTD12,
AMMECR1, PHC3, TET3, CCDC85C, ATXN1, NIPA1, PPM1E

Gene set: hsa-miR-137
Link: http://www.targetscan.org/cgi-bin/targetscan/vert_70/targetscan.cgi?mirg=hsa-miR-137
